# GGAAGCC

Organism: Sus scrofa
Source: miEAA, miRBase Seed family mature

microRNAs (1):
ssc-miR-671-5p
